Organism: Candida albicans SC5314
Source: Candida Genome Database phenotype annotations

Genes whose perturbation gives this phenotype (1):
- LEU2 (3-isopropylmalate dehydrogenase): null, homozygous diploid, classical genetics, phenotype is also observed in the WO-1 background PMID:20737428; unspecified, unknown ploidy, classical genetics PMID:2976118; null, homozygous diploid, classical genetics PMID:1879944

Phenotype: auxotrophy (leucine)
Parent terms: is a auxotrophy
